# CGGGUGA

Organism: Gallus gallus
Source: miEAA, miRBase Seed family mature

microRNAs (1):
- gga-miR-6666-3p
